NMRK1 (Homo sapiens): relations recorded in MSigDB transcription factor motif sets

NMRK1 has its expression controlled by DBP; GABPA; GABPB2; LEF1.